BERGAMOTTIN
Homo sapiens, Probes & Drugs

Targets (14):
- CYP2C9 (cytochrome P450 family 2 subfamily C member 9): biochemical pActivity 7.5
- CYP2B4: biochemical pActivity 5.55
- BACE1 (beta-secretase 1): biochemical pActivity 4.49
- TDP1 (tyrosyl-DNA phosphodiesterase 1): biochemical pActivity 4.3
- CYP3A4 (cytochrome P450 family 3 subfamily A member 4): biochemical pActivity 5.36
- LEF: biochemical pActivity 4.6
- REP: biochemical pActivity 5.02
- CYP2B6 (cytochrome P450 family 2 subfamily B member 6): biochemical pActivity 5.28
- CYP2B1: biochemical pActivity 5.62
- CYP2D6 (cytochrome P450 family 2 subfamily D member 6 (gene/pseudogene)): biochemical pActivity 7.2
- CYP2C19 (cytochrome P450 family 2 subfamily C member 19): biochemical pActivity 8.0
- TSHR (thyroid stimulating hormone receptor): biochemical pActivity 4.9
- CYP3A5 (cytochrome P450 family 3 subfamily A member 5): biochemical pActivity 4.7
- CYP2E1 (cytochrome P450 family 2 subfamily E member 1): biochemical pActivity 4.4
